Organism: Xenopus laevis
Source: Gene Ontology annotations
Aspect: molecular function
Evidence codes: IEA electronic annotation

Genes annotated directly (2):
- me2.S (malic enzyme 2, NAD(+)-dependent, mitochondrial S homeolog): enables, IEA
- me2.L (malic enzyme 2, NAD(+)-dependent, mitochondrial L homeolog): enables, IEA

GO term: malate dehydrogenase (decarboxylating) (NAD+) activity
Catalysis of the reaction: (S)-malate + NAD+ = pyruvate + CO2 + NADH.
Identifier: GO:0004471
Synonyms: malate dehydrogenase (oxaloacetate-decarboxylating) activity
Parent terms: is a malic enzyme activity; is a oxidoreductase activity, acting on the CH-OH group of donors, NAD or NADP as acceptor
